Organism: Mus musculus
Source: Alliance of Genome Resources curated wild-type expression (part 6 of 17)
Aspect: anatomical structure
Further genes annotated only to more specific terms: 3832

Genes expressed here, continued:
- Cartpt: (TS22, RNA in situ) PMID:19515692; (TS28, RNA in situ) PMID:24952961; 4 more
- Foxf1: (TS28, RT-PCR) PMID:24939938; (TS18, RNA in situ) PMID:17962963; 1 more
- Angptl6: (TS24, RNA in situ) PMID:24952961; (TS21, RNA in situ) PMID:24952961; 2 more
- Mchr1: (TS28, RNA in situ) PMID:24952961
- Coq2: (TS28, knock-in reporter) PMID:24194600
- Tead3: (TS23, RNA in situ) PMID:9502435; (TS28, northern) PMID:8920920; 7 more
- Alx1: (TS28, RNA in situ) PMID:24952961; (TS24, RNA in situ) PMID:24952961; 2 more
- Ddr2 (discoidin domain receptor family, member 2): (TS28, RNA in situ) PMID:24952961
- Vcl: (TS21, western) PMID:28663132; (TS28, RT-PCR); 1 more
- Tesc: (TS22, immunohistochemistry) PMID:19345287; (TS24, RT-PCR) PMID:19345287
- Psmd5: (TS28, knock-in reporter) PMID:24194600
- Nxph4: (TS19, RNA in situ) PMID:24952961; (TS21, RNA in situ) PMID:24952961; 3 more
- Lmnb2: (TS25, western) PMID:26510501
- Twist2: (TS24, RNA in situ) PMID:24952961; (TS26, RNA in situ) PMID:24952961; 1 more
- Grm5: (TS26, RNA in situ) PMID:24952961; (TS19, RNA in situ) PMID:24952961; 3 more
- Gjb1: (TS28, northern) PMID:11501764
- Mirlet7c-1: (TS23, northern) PMID:15845075
- Unc5d: (TS28, western) PMID:21673655; (TS19, RNA in situ) PMID:24952961; 5 more
- Gripap1: (TS23, RNA in situ) PMID:21267068
- Ackr1: (TS28, northern) PMID:10520743; (TS23, RNA in situ) PMID:21267068
- Ugcg: (TS27, RT-PCR) PMID:17883393; (TS24, RT-PCR) PMID:17883393; 4 more
- Cpap: (TS28, immunohistochemistry) PMID:30626697
- Plp1: (TS26, RT-PCR) PMID:1374119; (TS26, RT-PCR) PMID:1737990; 45 more
- Tfap2d: (TS21, RNA in situ) PMID:24952961; (TS28, RNA in situ) PMID:24952961; 5 more
- Zdbf2linc: (TS28, RT-PCR) PMID:23764515; (TS23, RT-PCR) PMID:23764515; 1 more
- Miat: (TS28, northern) PMID:22718948
- Slc12a2: (TS27, western) PMID:31910261; (TS24, RNA in situ) PMID:24952961; 9 more
- Lpar2 (lysophosphatidic acid receptor 2): (TS24, northern) PMID:11313151; (TS21, RNA in situ) PMID:12401212; 7 more
- Nr5a2: (TS24, RNA in situ) PMID:24952961; (TS28, RNA in situ) PMID:24952961; 1 more
- Otof: (TS24, RNA in situ) PMID:24952961; (TS26, RNA in situ) PMID:24952961; 2 more
- Smim40: (TS28, RT-PCR) PMID:15112104
- Atm: (TS28, western) PMID:8969240; (TS23, western) PMID:10716718; 3 more
- Pclo: (TS26, RNA in situ) PMID:24952961; (TS23, RNA in situ) PMID:21267068; 1 more
- Nt5dc3: (TS28, western) PMID:15827139
- Mir219a-2: (TS28, RT-PCR) PMID:17597072
- Sqstm1: (TS28, western) PMID:23954414; (TS28, western) PMID:26235979; 3 more
- Mrpl49: (TS28, RT-PCR) PMID:32987154
- Bcorl1 (BCL6 co-repressor-like 1): (TS26, RNA in situ) PMID:24952961; (TS19, RNA in situ) PMID:24952961; 3 more
- Golga3: (TS28, knock-in reporter) PMID:24194600
- Trim9: (TS23, western) PMID:24778312; (TS22, western) PMID:24778312; 3 more
- Thsd4: (TS28, RT-PCR) PMID:19940141
- Hltf: (TS24, knock-in reporter) PMID:22452792; (TS28, knock-in reporter) PMID:22452792; 1 more
- Sfta3: (TS20, RT-PCR) PMID:24939938; (TS28, RT-PCR) PMID:24939938
- Cdh23: (TS21, RNA in situ) PMID:24952961; (TS24, RNA in situ) PMID:24952961; 4 more
- Msrb1: (TS26, RT-PCR) PMID:21858002
- Inf2: (TS28, knock-in reporter) PMID:24194600; (TS28, RT-PCR) PMID:26272686; 2 more
- Folh1: (TS28, knock-in reporter) PMID:24194600
- Camsap2: (TS23, RNA in situ) PMID:21267068; (TS27, western) PMID:32839317
- Mir499: (TS28, northern) PMID:20154144
- Kremen1: (TS28, RT-PCR) PMID:12421700; (TS26, RNA in situ) PMID:24952961; 5 more
- Rbm12: (TS21, RT-PCR) PMID:16033648; (TS27, RT-PCR) PMID:16033648
- Col14a1: (TS21, RNA in situ) PMID:24952961; (TS21, RT-PCR) PMID:34248495; 4 more
- Mir124a-1: (TS28, RT-PCR) PMID:21957233; (TS28, RT-PCR) PMID:17462994; 10 more
- Mir130a: (TS28, northern) PMID:19582148
- Mirg: (TS28, RT-PCR) PMID:16309881; (TS20, RT-PCR) PMID:39382697; 7 more
- Bcl10: (TS28, northern) PMID:10187815
- Csmd1: (TS23, RNA in situ) PMID:16547280
- Snord107: (TS28, northern) PMID:18166085
- Inpp5e (inositol polyphosphate-5-phosphatase E): (TS21, western) PMID:19668215; (TS21, western) PMID:34093381; 5 more
- Dnttip1: (TS28, knock-in reporter) PMID:24194600
- Satb2: (TS28, RNA in situ) PMID:24952961; (TS21, RNA in situ) PMID:24952961; 4 more
- Cpgi5563: (TS28, RT-PCR) PMID:31354981
- Pepd: (TS28, RT-PCR)
- Cabp1: (TS26, RT-PCR) PMID:35874829; (TS28, knock-in reporter) PMID:24194600
- Ca6: (TS25, RT-PCR) PMID:19188447
- Lyn: (TS17, immunohistochemistry); (TS19, immunohistochemistry); 1 more
- Nmnat3: (TS26, RT-PCR) PMID:23082226
- Trarg1: (TS28, RT-PCR) PMID:17689857
- Galnt13: (TS25, RT-PCR) PMID:27629416; (TS23, RT-PCR) PMID:27629416; 5 more
- Atr: (TS28, northern) PMID:8843195; (TS28, knock-in reporter) PMID:24194600
- Cbln1 (cerebellin 1 precursor protein): (TS23, northern) PMID:10964938; (TS22, RT-PCR) PMID:16930405; 10 more
- Mrpl13: (TS28, RT-PCR) PMID:32987154
- Pik3cd: (TS23, RNA in situ) PMID:21267068
- Mpeg1: (TS26, RNA in situ) PMID:24952961; (TS21, RNA in situ) PMID:24952961; 3 more
- Dlg2: (TS26, RNA in situ) PMID:32164788; (TS27, RNA in situ) PMID:32164788; 5 more
- Ly6e: (TS28, RT-PCR) PMID:28679758
- Npdc1 (neural proliferation, differentiation and control 1): (TS28, northern) PMID:7878019; (TS28, RT-PCR) PMID:7878019
- Nsun5: (TS28, knock-in reporter) PMID:24194600
- Mak: (TS28, northern) PMID:8359591
- Ucp2: (TS23, northern) PMID:9559644; (TS27, northern) PMID:9559644; 4 more
- Epha8: (TS28, RNA in situ) PMID:24952961; (TS21, RNA in situ) PMID:24952961; 4 more
- Zcchc10: (TS27, RT-PCR) PMID:16033648
- Des: (TS21, immunohistochemistry) PMID:12834865; (TS20, immunohistochemistry) PMID:12050137
- Ptp4a1: (TS17, RNA in situ) PMID:10194868; (TS22, RNA in situ) PMID:23106268
- Dstn: (TS28, western) PMID:17875668; (TS28, western) PMID:15649475; 9 more
- Ackr5: (TS28, northern) PMID:9808778
- Gli2: (TS28, RNA in situ) PMID:8150204; (TS22, RNA in situ) PMID:8150204
- Rad51c: (TS28, northern) PMID:11410366
- Fzd9 (frizzled class receptor 9): (TS28, northern) PMID:10198163; (TS26, RNA in situ) PMID:24952961; 5 more
- Pcdh11x (protocadherin 11 X-linked): (TS24, RNA in situ) PMID:24952961; (TS26, RNA in situ) PMID:24952961; 5 more
- Trp53bp1: (TS23, RNA in situ) PMID:21267068
- H2-DMb1: (TS28, RT-PCR)
- Igfbp4: (TS19, RNA in situ) PMID:24952961; (TS26, RNA in situ) PMID:24952961; 4 more
- Dync1i2: (TS28, northern) PMID:10049579; (TS25, western) PMID:22114287; 5 more
- Rabac1: (TS28, knock-in reporter) PMID:24194600
- Prxl2a: (TS23, RNA in situ) PMID:21267068
- Plekhg5: (TS25, northern) PMID:12799088; (TS21, northern) PMID:12799088; 1 more
- Ndufs5: (TS22, RT-PCR) PMID:39747033
- Mettl16: (TS28, knock-in reporter) PMID:24194600
- Cth: (TS28, northern) PMID:15038791; (TS28, western) PMID:15038791
- Atp6v0b: (TS28, northern) PMID:11441017; (TS23, RNA in situ) PMID:21267068
- Slc39a1 (solute carrier family 39 (zinc transporter), member 1): (TS28, RT-PCR) PMID:14525987; (TS28, northern) PMID:14525987
- 4933427I04Rik: (TS27, RT-PCR) PMID:16033648; (TS21, RT-PCR) PMID:16033648
- Bnip3: (TS28, RT-PCR) PMID:31202927; (TS28, RT-PCR) PMID:20399150; 3 more
- Chrm3: (TS19, RNA in situ) PMID:24952961; (TS26, RNA in situ) PMID:24952961; 3 more
- Garem1: (TS23, RNA in situ) PMID:21267068
- Dse: (TS28, knock-in reporter) PMID:24194600
- Rpl29: (TS28, northern) PMID:8224911
- Cotl1: (TS21, RNA in situ) PMID:24952961; (TS26, RNA in situ) PMID:24952961; 3 more
- C4b: (TS23, RT-PCR) PMID:8138038; (TS27, RT-PCR) PMID:8138038; 4 more
- Astn1: (TS26, RNA in situ) PMID:24952961; (TS24, RNA in situ) PMID:24952961; 7 more
- Pik3c2g: (TS28, western) PMID:25779105
- Foxd1: (TS27, western) PMID:30158529; (TS28, RT-PCR) PMID:30158529; 5 more
- Cthrc1: (TS28, RT-PCR) PMID:23056600
- Chd2: (TS28, RT-PCR) PMID:16810678; (TS28, RNA in situ) PMID:30277262; 1 more
- Slc25a21: (TS28, RT-PCR) PMID:19825180
- Alpk3: (TS28, knock-in reporter) PMID:24194600
- Ap3b2: (TS23, RNA in situ) PMID:21267068; (TS28, western) PMID:7671305
- Foxn2: (TS28, RT-PCR) PMID:24982181; (TS24, RNA in situ) PMID:24952961; 2 more
- Man1b1: (TS20, RT-PCR) PMID:40869158; (TS27, RT-PCR) PMID:40869158; 4 more
- Dhcr24: (TS24, RT-PCR) PMID:16651660; (TS26, RT-PCR) PMID:16651660; 4 more
- Inka1: (TS23, knock-in reporter) PMID:20175189
- Rpl7l1 (ribosomal protein L7-like 1): (TS28, knock-in reporter) PMID:24194600
- Mag (myelin-associated glycoprotein): (TS28, RT-PCR) PMID:11746780; (TS28, RT-PCR); 2 more
- Trappc3: (TS23, RNA in situ) PMID:21267068
- Plppr3: (TS23, RNA in situ) PMID:21267068
- Mast3: (TS28, knock-in reporter) PMID:24194600
- Scmh1 (Scm polycomb group homolog 1): (TS28, northern) PMID:10653359
- Phox2b: (TS21, RNA in situ) PMID:24952961; (TS21, RNA in situ) PMID:21122108; 5 more
- Myadm: (TS28, northern) PMID:10733104
- Dctn1: (TS27, western) PMID:11971876
- Cnot9: (TS23, western) PMID:21741365; (TS21, western) PMID:21741365; 3 more
- Taf15: (TS21, RT-PCR) PMID:16033648; (TS23, western) PMID:28453628; 4 more
- Sncaip: (TS28, western) PMID:15063093
- Zfpm1: (TS28, northern) PMID:14614148
- Aco1: (TS28, RT-PCR) PMID:23135277
- C9 (complement component 9): (TS28, knock-in reporter) PMID:24194600
- Abtb3: (TS19, RNA in situ) PMID:24952961; (TS21, RNA in situ) PMID:24952961; 3 more
- Scn9a: (TS28, RT-PCR); (TS28, RT-PCR) PMID:22875929; 1 more
- D630024D03Rik: (TS28, RT-PCR) PMID:29716997
- Slc24a4 (solute carrier family 24 (sodium/potassium/calcium exchanger), member 4): (TS28, knock-in reporter) PMID:24194600
- Ctbp1 (C-terminal binding protein 1): (TS28, northern) PMID:10567582; (TS28, RT-PCR) PMID:12101226
- Btg2: (TS20, RNA in situ) PMID:18195048; (TS28, RNA in situ) PMID:18195048; 4 more
- Hnf1aos1: (TS28, RT-PCR) PMID:29716997
- Cer1: (TS28, RT-PCR)
- Actr3: (TS28, northern) PMID:18035060
- Klhdc2: (TS23, RNA in situ) PMID:21267068; (TS28, knock-in reporter) PMID:24194600
- Gemin6 (gem nuclear organelle associated protein 6): (TS28, western) PMID:16236758; (TS27, western) PMID:16236758; 1 more
- Lrp1: (TS24, RNA in situ) PMID:24952961; (TS28, RT-PCR) PMID:15963947; 12 more
- Csnk1g2 (casein kinase 1, gamma 2): (TS21, RNA in situ) PMID:24952961; (TS24, RNA in situ) PMID:24952961; 3 more
- Hs6st1 (heparan sulfate 6-O-sulfotransferase 1): (TS23, RNA in situ) PMID:21267068
- Robo3: (TS24, RNA in situ) PMID:24952961; (TS26, RNA in situ) PMID:24952961; 5 more
- D11Bhm188: (TS27, RT-PCR) PMID:8036002
- Elmo2: (TS28, RT-PCR) PMID:16443196; (TS28, RT-PCR) PMID:31521773; 3 more
- Tpsb2: (TS28, RT-PCR) PMID:14583634
- Zic1: (TS28, RT-PCR) PMID:14667578; (TS26, RNA in situ) PMID:24952961; 4 more
- Gdap10 (ganglioside-induced differentiation-associated-protein 10): (TS27, RT-PCR) PMID:10217254; (TS28, RT-PCR) PMID:10217254; 2 more
- Mir211: (TS28, RT-PCR) PMID:17597072
- Eif4e2: (TS26, western) PMID:22751931
- Man1a: (TS28, northern) PMID:17121831
- Ap2a2: (TS28, western) PMID:31388001; (TS28, western) PMID:7671305
- Amy1: (TS23, RNA in situ) PMID:21267068
- Cnot4: (TS21, RT-PCR) PMID:16033648; (TS27, RT-PCR) PMID:16033648
- Grid2: (TS19, RNA in situ) PMID:24952961; (TS28, RT-PCR); 4 more
- Phf24 (PHD finger protein 24): (TS28, knock-in reporter) PMID:24194600
- Trmt9b: (TS21, RNA in situ) PMID:24952961; (TS24, RNA in situ) PMID:24952961; 2 more
- Lcn2: (TS28, northern) PMID:7545679
- Pcdhb15: (TS25, RT-PCR) PMID:19956686
- Kcnh2: (TS19, RNA in situ) PMID:14643686; (TS28, RNA in situ) PMID:14643686
- Syngr2: (TS28, northern) PMID:9760194
- Try4 (trypsin 4): (TS28, knock-in reporter) PMID:24194600
- D11Pas75: (TS28, RT-PCR) PMID:12383505
- Pa2g4: (TS24, RNA in situ) PMID:15582152; (TS22, RNA in situ) PMID:15582152
- Mbd4: (TS28, RT-PCR) PMID:15953540
- Rab3c: (TS28, knock-in reporter) PMID:24194600; (TS23, RNA in situ) PMID:11573517; 2 more
- Setd6: (TS28, knock-in reporter) PMID:24194600
- Slmap: (TS25, western) PMID:39417621; (TS26, western) PMID:39417621
- Atp1a2 (ATPase, Na+/K+ transporting, alpha 2 polypeptide): (TS19, RNA in situ) PMID:24952961; (TS26, RNA in situ) PMID:24952961; 11 more
- Arrdc1: (TS28, knock-in reporter) PMID:24194600
- Gdap2: (TS27, RT-PCR) PMID:10217254; (TS24, RT-PCR) PMID:10217254; 2 more
- Mkrn1: (TS22, RNA in situ) PMID:10843807; (TS28, northern) PMID:10843807
- Ptpn4: (TS28, RT-PCR) PMID:19107198
- Cyth3: (TS27, RT-PCR) PMID:30674481
- Mapk8ip2: (TS26, northern) PMID:12897243; (TS26, western) PMID:12897243; 1 more
- Atg9b (autophagy related 9B): (TS19, RT-PCR) PMID:29031735; (TS23, RT-PCR) PMID:29031735; 3 more
- Arl10 (ADP-ribosylation factor-like 10): (TS28, knock-in reporter) PMID:24194600
- Psmf1: (TS28, knock-in reporter) PMID:24194600
- Mir153: (TS23, RT-PCR) PMID:37679839; (TS17, RNA in situ) PMID:26212661
- Rnf180: (TS23, RNA in situ) PMID:18363970; (TS28, northern) PMID:18363970; 2 more
- Ube2h: (TS28, RT-PCR)
- E4f1: (TS22, RT-PCR) PMID:39747033; (TS22, western) PMID:39747033; 2 more
- Lpar1: (TS23, northern) PMID:8922387; (TS24, northern) PMID:11313151; 22 more
- Pou6f2: (TS26, RNA in situ) PMID:24952961; (TS28, RNA in situ) PMID:24952961; 7 more
- Ppp1r15a: (TS20, RNA in situ) PMID:12824288; (TS28, northern) PMID:12824288
- Chaserr: (TS28, RT-PCR) PMID:31704914
- Tex2: (TS28, knock-in reporter) PMID:24194600
- Psd2: (TS28, RNA in situ) PMID:16707115; (TS28, RT-PCR) PMID:16707115; 3 more
- Zfp280d: (TS23, RNA in situ) PMID:21267068
- Stxbp6: (TS26, RNA in situ) PMID:24952961; (TS19, RNA in situ) PMID:24952961; 3 more
- Mylip: (TS28, knock-in reporter) PMID:24194600
- Thy1: (TS24, RT-PCR) PMID:16923961; (TS26, RT-PCR) PMID:16923961; 1 more
- Sstr1: (TS28, western) PMID:22986312; (TS28, RT-PCR) PMID:22986312; 5 more
- Gata3un (Gata3 upstream neighbor): (TS28, RT-PCR) PMID:28819115
- Patz1: (TS19, RNA in situ) PMID:24952961; (TS21, RNA in situ) PMID:24952961; 2 more
- Akap11: (TS28, knock-in reporter) PMID:24194600
- Stx1a: (TS28, knock-in reporter) PMID:24194600; (TS19, RNA in situ) PMID:24952961; 12 more
- Nfat5: (TS26, RNA in situ) PMID:24952961; (TS21, RNA in situ) PMID:24952961; 5 more
- Ip6k2: (TS22, RNA in situ) PMID:21122108
- Mapk4: (TS20, RNA in situ) PMID:16973613; (TS28, western) PMID:20956558; 3 more
- Ppp3ca (protein phosphatase 3, catalytic subunit, alpha isoform): (TS26, RNA in situ) PMID:24952961; (TS21, RNA in situ) PMID:24952961; 3 more
- Hectd1: (TS28, knock-in reporter) PMID:31301385; (TS28, RT-PCR) PMID:31301385
- Lgmn: (TS21, RNA in situ) PMID:24952961; (TS28, RNA in situ) PMID:24952961; 3 more
- Pthlh: (TS28, RNA in situ) PMID:24952961; (TS26, RNA in situ) PMID:24952961; 3 more
- Faim: (TS28, RT-PCR) PMID:11483211; (TS28, northern) PMID:11483211
- Dixdc1: (TS21, immunohistochemistry) PMID:18629627; (TS22, western) PMID:20624590; 11 more
- Prdm4: (TS28, northern) PMID:23918801; (TS28, knock-in reporter) PMID:24194600
- 9330159F19Rik: (TS23, RNA in situ) PMID:21267068
- Hnrnpdl: (TS25, RNA in situ) PMID:14651920; (TS24, RNA in situ) PMID:15582152; 5 more
- Emilin2: (TS28, RT-PCR) PMID:14996434
- Atoh1 (atonal bHLH transcription factor 1): (TS28, RNA in situ) PMID:24952961; (TS21, RNA in situ) PMID:24952961; 5 more
- Gas2: (TS19, immunohistochemistry) PMID:10049561
- Sav1: (TS28, northern) PMID:11027580
- Tab2: (TS24, RNA in situ) PMID:15582152; (TS28, northern) PMID:12556483; 2 more
- Rprd1b: (TS28, western) PMID:22264791
- Plcb1: (TS28, RT-PCR); (TS22, RT-PCR) PMID:36897941
- Kremen2: (TS28, RT-PCR) PMID:12421700
- Pbx3 (pre B cell leukemia homeobox 3): (TS28, knock-in reporter) PMID:24194600; (TS24, RNA in situ) PMID:24952961; 5 more
- Exosc9: (TS28, RT-PCR) PMID:37940010
- Mpl: (TS22, RT-PCR) PMID:20667107; (TS27, RT-PCR) PMID:20667107; 4 more
- Nos2: (TS28, RT-PCR); (TS22, western) PMID:9237484
- Slc52a2: (TS21, RT-PCR) PMID:33116204; (TS27, RT-PCR) PMID:33116204
- Wnt7b: (TS17, RNA in situ) PMID:15053977; (TS21, RNA in situ) PMID:24952961; 5 more
- Kcnh3 (potassium voltage-gated channel, subfamily H (eag-related), member 3): (TS25, western) PMID:19808681; (TS28, western) PMID:19808681
- Naa25: (TS19, immunohistochemistry) PMID:22101279; (TS22, immunohistochemistry) PMID:22101279
- Sephs2 (selenophosphate synthetase 2): (TS28, northern) PMID:8986768
- Sstr5: (TS28, western) PMID:25149275; (TS28, RT-PCR) PMID:25149275
- Angpt1: (TS28, RNA in situ) PMID:24952961; (TS21, RNA in situ) PMID:24952961; 3 more
- Lrrc8d: (TS23, RNA in situ) PMID:21267068
- Hdac1: (TS28, RT-PCR) PMID:24982181; (TS28, RT-PCR) PMID:28028172; 5 more
- Klf4 (Kruppel-like transcription factor 4 (gut)): (TS28, RNase protection) PMID:10330488; (TS23, RT-PCR) PMID:20646110; 9 more
- Rhbdf1: (TS28, knock-in reporter) PMID:24194600; (TS28, northern) PMID:8838797
- Enah: (TS24, RNA in situ) PMID:24952961; (TS28, RT-PCR) PMID:12672821; 20 more
- Skint3: (TS28, RT-PCR) PMID:18408721
- Ivd: (TS28, knock-in reporter) PMID:24194600
- Setd5: (TS23, western) PMID:32299058; (TS27, western) PMID:32299058; 5 more
- Prkce: (TS28, western) PMID:8922669; (TS28, western) PMID:8948582
- Rpa2: (TS22, RNA in situ) PMID:18725516
- Vwc2l: (TS28, RNA in situ) PMID:19852960; (TS28, RT-PCR) PMID:19852960
- Fgf7: (TS28, knock-in reporter) PMID:24194600; (TS28, RNA in situ) PMID:24952961
- Sytl3: (TS28, RT-PCR) PMID:11327731; (TS28, RT-PCR) PMID:11243866
- Gpx1: (TS26, RNA in situ) PMID:24952961; (TS26, RT-PCR) PMID:21858002; 18 more
- Kntc1: (TS28, knock-in reporter) PMID:24194600
- Dchs1: (TS20, RNA in situ) PMID:16059920
- Agap1 (ArfGAP with GTPase domain, ankyrin repeat and PH domain 1): (TS28, western) PMID:27713690; (TS24, western) PMID:27713690; 1 more
- Wasf1: (TS23, western) PMID:16723544; (TS26, RT-PCR) PMID:30687000; 13 more
- Lhx9 (LIM homeobox protein 9): (TS19, RNA in situ) PMID:24952961; (TS26, RNA in situ) PMID:24952961; 4 more
- Pml: (TS28, northern) PMID:8563172; (TS28, RT-PCR); 4 more
- Ntm: (TS28, RNA in situ) PMID:24952961; (TS19, RNA in situ) PMID:24952961; 5 more
- Gmcl1: (TS28, northern) PMID:10448096
- Lta4h: (TS28, knock-in reporter) PMID:24194600
- Mtfr1 (mitochondrial fission regulator 1): (TS22, RNA in situ) PMID:15582152; (TS24, RNA in situ) PMID:15582152
- Clu: (TS26, western) PMID:18620027; (TS28, RNA in situ) PMID:18620027; 23 more
- Csrp2: (TS28, northern) PMID:9815145
- Gm15318: (TS28, RT-PCR) PMID:29716997
- Eef2k: (TS26, northern) PMID:12213630; (TS21, northern) PMID:12213630; 2 more
- Ehd1: (TS28, northern) PMID:10395801
- Dcaf8: (TS28, western) PMID:28178526; (TS28, RT-PCR) PMID:11401431
- Chd7: (TS27, RNA in situ) PMID:30277262; (TS20, RNA in situ) PMID:16207732; 2 more
- Vegfd: (TS28, RNA in situ) PMID:24952961
- Tspan31: (TS19, RNA in situ) PMID:24952961
- Irx1: (TS28, knock-in reporter) PMID:24194600; (TS28, knock-in reporter) PMID:28746823; 8 more
- Mrps18c: (TS28, knock-in reporter) PMID:24194600; (TS28, RT-PCR) PMID:32376682; 1 more
- Bhlha9: (TS28, RNA in situ) PMID:24952961
- Gbf1: (TS27, RT-PCR) PMID:30674481
- Tpbg: (TS27, immunohistochemistry) PMID:15977177
- Nr6a1: (TS19, RNA in situ) PMID:40610405; (TS28, RT-PCR) PMID:19164181; 2 more
- Clns1a: (TS28, northern) PMID:9073507
- Nrg3: (TS28, RT-PCR) PMID:15306553; (TS22, northern) PMID:27606322; 5 more
- Ripor1 (RHO family interacting cell polarization regulator 1): (TS28, RT-PCR) PMID:15537664
- Cdc23: (TS28, western) PMID:34942119; (TS23, western) PMID:34942119; 1 more
- Tgs1: (TS21, RT-PCR) PMID:16033648; (TS27, RT-PCR) PMID:16033648
- Abl1: (TS19, RNA in situ) PMID:24952961; (TS28, western) PMID:9883720; 7 more
- Kras: (TS28, RT-PCR); (TS28, RT-PCR) PMID:9362444; 5 more
- Ptpmt1: (TS28, RT-PCR) PMID:15247229; (TS28, RT-PCR) PMID:21986498
- Casp9 (caspase 9): (TS28, western) PMID:12851714; (TS28, western) PMID:18037375; 5 more
- Bcl2l11: (TS26, RNA in situ) PMID:24952961; (TS21, RNA in situ) PMID:24952961; 3 more
- Tssc4: (TS27, RT-PCR) PMID:10915772
- Skint2: (TS28, RT-PCR) PMID:18408721
- Ryr3: (TS24, western) PMID:11860456; (TS24, RT-PCR) PMID:11860456; 12 more
- Zbtb20: (TS26, RNA in situ) PMID:24952961; (TS28, RNA in situ) PMID:24952961; 6 more
- Lrig2: (TS25, RT-PCR) PMID:25145936; (TS27, western) PMID:26651291
- Unc45b: (TS28, RT-PCR) PMID:12383505
- St6gal1: (TS28, RT-PCR) PMID:10381338; (TS28, RT-PCR) PMID:12966079
- Prkcsh (protein kinase C substrate 80K-H): (TS28, knock-in reporter) PMID:24194600
- Lmo1: (TS24, RNA in situ) PMID:24952961; (TS26, RNA in situ) PMID:24952961; 10 more
- Ptdss2 (phosphatidylserine synthase 2): (TS28, northern) PMID:12361952
- Ring1: (TS28, RT-PCR) PMID:15112104; (TS17, RNA in situ) PMID:16786585
- Hes2: (TS19, RNA in situ) PMID:24952961
- Nkd1: (TS28, RNA in situ) PMID:24952961; (TS19, RNA in situ) PMID:24952961; 5 more
- Rasa3: (TS28, knock-in reporter) PMID:24194600
- Agrp: (TS24, RNA in situ) PMID:24952961; (TS26, RNA in situ) PMID:24952961; 1 more
- Nfe2l3 (nuclear factor, erythroid derived 2, like 3): (TS26, RNA in situ) PMID:24952961; (TS28, RNA in situ) PMID:24952961; 3 more
- St8sia4: (TS28, RT-PCR) PMID:9499389; (TS22, northern) PMID:9231707; 11 more
- Nap1l2: (TS23, RNA in situ) PMID:21267068
- Mrpl46: (TS28, RT-PCR) PMID:32987154
- Svbp: (TS25, RT-PCR) PMID:29146868; (TS28, RT-PCR) PMID:29146868
- Slc9d1: (TS28, knock-in reporter) PMID:24194600
- Zfp961: (TS28, knock-in reporter) PMID:24194600
- Cacna1a: (TS28, northern) PMID:9060410; (TS27, RT-PCR) PMID:17291689; 10 more
- Mir194-2 (microRNA 194-2): (TS28, RT-PCR) PMID:17597072
- Mef2c: (TS24, RNA in situ) PMID:24952961; (TS26, RNA in situ) PMID:24952961; 6 more
- S1pr2: (TS28, northern) PMID:11443127; (TS28, northern) PMID:9931453; 3 more
- Tuba3a: (TS28, RT-PCR) PMID:34326397
- Slit2: (TS19, RNA in situ) PMID:24952961; (TS28, northern) PMID:12609596; 7 more
- Tgm3: (TS25, RT-PCR) PMID:15740639; (TS27, RT-PCR) PMID:15740639; 2 more
- Drd1: (TS24, RNA in situ) PMID:24952961; (TS28, RT-PCR); 4 more
- Cdh26: (TS28, knock-in reporter) PMID:24194600
- Dhh: (TS28, RT-PCR)
- Pgap1: (TS28, northern) PMID:19593386
- Zbtb33: (TS21, RNA in situ) PMID:24952961; (TS24, RNA in situ) PMID:24952961; 1 more
- Irf6 (interferon regulatory factor 6): (TS28, RT-PCR) PMID:21574244
- Derl3: (TS28, RT-PCR) PMID:11422294; (TS28, northern) PMID:11422294
- Gabbr1 (gamma-aminobutyric acid type B receptor subunit 1): (TS28, RT-PCR); (TS28, RT-PCR) PMID:18985723; 6 more
- Ube2d1: (TS23, RNA in situ) PMID:21267068
- Itgav: (TS26, RNA in situ) PMID:24952961; (TS23, RNA in situ) PMID:21267068; 3 more
- Anxa4: (TS28, RNA in situ) PMID:24952961
- Phlda2: (TS22, RT-PCR) PMID:20168089; (TS22, northern) PMID:10594239
- Zfp125: (TS28, northern) PMID:10196477; (TS27, northern) PMID:10196477
- Nid2: (TS20, northern) PMID:12243745; (TS28, knock-in reporter) PMID:24194600; 3 more
- Slc20a1: (TS23, RNA in situ) PMID:21267068
- Scn5a: (TS28, RNA in situ) PMID:24952961; (TS24, RNA in situ) PMID:24952961; 3 more
- Fgf16: (TS28, RT-PCR) PMID:18816849
- Zglp1: (TS28, RT-PCR) PMID:21123517
- Plod3: (TS28, immunohistochemistry) PMID:16996725
- Lhfpl1: (TS28, RT-PCR) PMID:26964900
- Ppp1cc: (TS28, western) PMID:26558779
- Tunar: (TS23, immunohistochemistry) PMID:35036403; (TS21, RNA in situ) PMID:24530304; 4 more
- Magel2: (TS28, RT-PCR) PMID:18930956; (TS28, RT-PCR); 4 more
- Etv6: (TS28, RT-PCR) PMID:14507780; (TS28, northern) PMID:9250681; 5 more
- Adcy1: (TS24, RNA in situ) PMID:24952961; (TS28, RNA in situ) PMID:24952961; 4 more
- Ap4e1: (TS28, knock-in reporter) PMID:31142229; (TS28, knock-in reporter) PMID:24194600
- Aplp1: (TS19, RNA in situ) PMID:24952961; (TS23, RNA in situ) PMID:21267068; 5 more
- Afp: (TS21, RT-PCR) PMID:34248495
- Tiprl: (TS28, knock-in reporter) PMID:24194600
- Pacsin1: (TS23, RNA in situ) PMID:21267068; (TS26, western) PMID:23035120; 5 more
- Chrm5: (TS26, RNA in situ) PMID:24952961; (TS21, RNA in situ) PMID:24952961; 2 more
- Pcdh15: (TS22, RNA in situ) PMID:11429292; (TS20, RNA in situ) PMID:11429292
- Cyp27a1: (TS28, RT-PCR) PMID:12745259; (TS28, RT-PCR) PMID:19633360
- Ino80d: (TS28, knock-in reporter) PMID:24194600
- Podxl: (TS24, northern) PMID:15661640; (TS28, northern) PMID:15661640; 1 more
- Mmp8: (TS28, knock-in reporter) PMID:24194600
- Cdh8: (TS20, RNA in situ) PMID:9022055; (TS24, RT-PCR) PMID:16923961; 10 more
- Cd48 (CD48 antigen): (TS28, RT-PCR) PMID:31202927
- Ceacam1 (CEA cell adhesion molecule 1): (TS28, northern) PMID:2133556
- Pou2f1 (POU domain, class 2, transcription factor 1): (TS24, RNA in situ) PMID:24952961; (TS19, RNA in situ) PMID:24952961; 7 more
- Tardbp: (TS27, RT-PCR) PMID:16033648; (TS28, western) PMID:20040602; 7 more
- Mapkbp1: (TS28, knock-in reporter) PMID:24194600
- Syne4: (TS28, RT-PCR) PMID:22826121
- Sapcd1: (TS28, knock-in reporter) PMID:24194600
- Ebf3: (TS21, RNA in situ) PMID:24952961; (TS19, RNA in situ) PMID:24952961; 6 more
- Ilf3: (TS27, RT-PCR) PMID:16033648; (TS21, RT-PCR) PMID:16033648
- Nbea: (TS26, RT-PCR) PMID:15071111; (TS26, RT-PCR) PMID:19723784; 3 more
- Cntn2 (contactin 2): (TS19, RNA in situ) PMID:24952961; (TS28, RT-PCR) PMID:24982181; 5 more
- Nat8l: (TS23, RT-PCR) PMID:29203794; (TS28, RT-PCR) PMID:25519132; 2 more
- Ncapg2: (TS28, RT-PCR) PMID:17540781
- Isca1: (TS28, knock-in reporter) PMID:24194600
- Pdgfc: (TS21, RNA in situ) PMID:24952961; (TS19, RNA in situ) PMID:24952961; 4 more
- Pkd2: (TS28, western) PMID:10409293
- Mxd1: (TS19, RNA in situ) PMID:24952961; (TS28, northern) PMID:7896882; 2 more
- Nebl: (TS28, RT-PCR) PMID:23747249
- Spock3: (TS27, RNA in situ) PMID:25138526; (TS28, RNA in situ) PMID:25138526
- Skint6: (TS28, RT-PCR) PMID:18408721
- Laptm5: (TS28, RT-PCR)
- Crtap: (TS22, northern) PMID:10429950
- Pou4f2: (TS21, knock-in reporter) PMID:27532212; (TS19, RNA in situ) PMID:24952961; 10 more
- Snrpf: (TS21, RT-PCR) PMID:16033648
- Dennd1a: (TS21, western) PMID:30884041
- Vamp1: (TS26, RNA in situ) PMID:24952961; (TS28, RNA in situ) PMID:24952961; 2 more
- Pfkl: (TS17, RNA in situ) PMID:12466854; (TS28, RT-PCR) PMID:12466854
- Bicc1: (TS27, RT-PCR) PMID:16033648; (TS21, RT-PCR) PMID:16033648
- Marcksl1 (MARCKS-like 1): (TS21, RNA in situ) PMID:24952961; (TS25, northern) PMID:8700893; 5 more
- Elk1: (TS28, RNA in situ) PMID:24952961; (TS19, RNA in situ) PMID:24952961; 4 more
- Pla2g4e: (TS25, RT-PCR) PMID:35988872; (TS27, RT-PCR) PMID:35988872; 2 more
- Onecut1: (TS19, RNA in situ) PMID:24952961; (TS21, RNA in situ) PMID:24952961; 3 more
- Atp1b1: (TS28, northern) PMID:7573462
- Mnx1: (TS24, RNA in situ) PMID:24952961; (TS19, RNA in situ) PMID:24952961; 3 more
- Adamts10 (ADAM metallopeptidase with thrombospondin type 1 motif 10): (TS28, northern) PMID:15355968; (TS25, RNA in situ) PMID:15355968; 1 more
- Gprc6a: (TS28, RT-PCR) PMID:15816861
- Pcdh1: (TS26, RNA in situ) PMID:24952961; (TS19, RNA in situ) PMID:24952961; 4 more
- Drp2: (TS28, RT-PCR)
- Pmp22: (TS21, northern) PMID:10521561; (TS27, northern) PMID:10521561; 3 more
- Igdcc3: (TS22, knock-in reporter) PMID:11486040; (TS26, knock-in reporter) PMID:11486040; 4 more
- Lmna (lamin A): (TS25, western) PMID:26510501; (TS28, immunohistochemistry) PMID:2680424
- Kcnip4: (TS21, RT-PCR) PMID:16112838; (TS27, RT-PCR) PMID:16112838; 2 more
- Cenpb: (TS28, RNA in situ) PMID:24952961; (TS21, RNA in situ) PMID:24952961; 3 more
- Ndrg1: (TS28, western) PMID:23275438; (TS28, western) PMID:33100228
- Jpt1: (TS25, northern) PMID:9271675; (TS28, northern) PMID:9271675; 1 more
- Fndc4: (TS28, knock-in reporter) PMID:24194600; (TS28, northern) PMID:12384288
- Sstr3: (TS28, western) PMID:25149275; (TS28, RT-PCR) PMID:25149275; 1 more
- Tbck: (TS28, knock-in reporter) PMID:24194600
- Parp1: (TS21, western) PMID:28663132; (TS27, western) PMID:34942119; 3 more
- Nherf2: (TS26, RT-PCR) PMID:18483404
- Mir92-1: (TS28, RT-PCR) PMID:17597072
- Ptprc: (TS28, RNA in situ) PMID:24952961; (TS28, immunohistochemistry) PMID:29507409; 4 more
- Ncoa2: (TS22, immunohistochemistry) PMID:11675124; (TS28, western) PMID:11675124; 8 more
- Bloc1s1: (TS17, western) PMID:27719760
- Lamp5: (TS19, RNA in situ) PMID:24952961; (TS21, RNA in situ) PMID:24952961; 3 more
- Fas: (TS20, immunohistochemistry) PMID:16652108; (TS23, immunohistochemistry) PMID:16652108; 1 more
- Lrrtm3: (TS27, RT-PCR) PMID:12676565; (TS28, western) PMID:26776509; 5 more
- Cspg4: (TS28, immunohistochemistry) PMID:18829436; (TS28, immunohistochemistry) PMID:25030704; 9 more
- Zfp385a: (TS28, RT-PCR) PMID:10585558; (TS19, RNA in situ) PMID:24146773; 2 more
- Polr2m: (TS19, RNA in situ) PMID:24952961; (TS28, RNA in situ) PMID:24952961; 3 more
- Pex2: (TS27, northern) PMID:10504404; (TS28, northern) PMID:10504404; 1 more
- Ppm1d: (TS28, RT-PCR) PMID:10756097
- Zfhx4 (zinc finger homeodomain 4): (TS19, RNA in situ) PMID:24952961; (TS23, RNA in situ) PMID:23300874; 11 more
- Xbp1: (TS28, RT-PCR) PMID:18528784; (TS25, RT-PCR) PMID:19188447; 8 more
- Narf: (TS23, RNA in situ) PMID:21267068
- Slc2a1: (TS19, RNA in situ) PMID:24952961; (TS24, RNA in situ) PMID:24952961; 16 more
- Phactr2: (TS28, RNA in situ) PMID:22766235
- Mfsd11: (TS28, immunohistochemistry) PMID:27272503; (TS22, immunohistochemistry) PMID:27272503; 2 more
- Ropn1l (ropporin 1-like): (TS26, RT-PCR) PMID:8842733; (TS28, RT-PCR) PMID:8842733
- Hsf2bp: (TS23, RT-PCR) PMID:12466855; (TS28, RT-PCR) PMID:12466854; 1 more
- Tfrc: (TS28, western) PMID:7671305
- Sf1: (TS27, RT-PCR) PMID:16033648
- Pabpc2: (TS27, RT-PCR) PMID:16033648; (TS21, RT-PCR) PMID:16033648
- Mrpl37: (TS28, RT-PCR) PMID:32987154
- Arvcf: (TS27, RT-PCR) PMID:14614146; (TS26, RNA in situ) PMID:24952961; 8 more
- Mtus2: (TS28, RT-PCR) PMID:19806667; (TS28, northern) PMID:19806667
- Gemin2: (TS28, western) PMID:16236758; (TS20, RT-PCR) PMID:19998061; 6 more
- Nlrp4f: (TS28, RT-PCR) PMID:31575650
- Necab3: (TS23, RNA in situ) PMID:21267068
- Pgk1: (TS23, western) PMID:18228199; (TS24, northern) PMID:11331305; 3 more
- Barhl1: (TS17, RNA in situ) PMID:24146773; (TS21, RNA in situ) PMID:24952961; 5 more
- Prpf18: (TS21, RT-PCR) PMID:16033648; (TS27, RT-PCR) PMID:16033648
- Creb1: (TS26, RNA in situ) PMID:24952961; (TS19, RNA in situ) PMID:24952961; 5 more
- Rnf13: (TS28, knock-in reporter) PMID:24194600; (TS28, RT-PCR) PMID:19292867; 2 more
- Vav2: (TS21, RNA in situ) PMID:24952961; (TS24, RNA in situ) PMID:24952961; 5 more
- Pisd: (TS23, RNA in situ) PMID:21267068

Structure: brain
Identifier: EMAPA:16894
Parent terms: is a organ; part of central nervous system; part of head
Child terms with annotated genes: forebrain (9265); hindbrain (7018); midbrain (5710); brain venous system (4); brain meninges (305); brain ventricle (649); brain floor plate (10); brainstem (2765); brain ventricular layer (3784); brain marginal layer (11); brain mantle layer (42); choroid plexus (2708); brain subventricular zone (1341); midbrain-hindbrain junction (202); brain blood vessel (87); brain ependyma (126); brain gray matter (7433); brain vascular element (180); brain white matter (337); circumventricular organ (13); forebrain-midbrain boundary region (1002); brain roof plate (1935); brain ventricle and choroid plexus (2866); neuromere (282)
